Organism: Homo sapiens
Source: miEAA, GO Annotations indirect mature

microRNAs (146):
- hsa-miR-1307-3p
- hsa-miR-4793-5p
- hsa-miR-26a-5p
- hsa-miR-3650
- hsa-miR-6783-3p
- hsa-miR-744-5p
- hsa-miR-3163
- hsa-miR-301b-3p
- hsa-miR-4762-5p
- hsa-miR-5683
- hsa-miR-410-3p
- hsa-let-7f-2-3p
- hsa-miR-106a-3p
- hsa-miR-98-3p
- hsa-miR-3613-3p
- hsa-miR-6821-5p
- hsa-miR-664a-3p
- hsa-miR-374b-5p
- hsa-let-7a-3p
- hsa-miR-10a-5p
- hsa-miR-130b-3p
- hsa-miR-4643
- hsa-miR-454-3p
- hsa-miR-485-3p
- hsa-miR-504-3p
- hsa-miR-346
- hsa-miR-4309
- hsa-miR-4758-3p
- hsa-miR-939-3p
- hsa-miR-4649-3p
- hsa-miR-1185-1-3p
- hsa-miR-33b-5p
- hsa-miR-3189-5p
- hsa-miR-513c-5p
- hsa-miR-26b-5p
- hsa-miR-6742-3p
- hsa-miR-548c-3p
- hsa-miR-3606-3p
- hsa-miR-92a-3p
- hsa-miR-5697
- hsa-miR-877-3p
- hsa-miR-539-3p
- hsa-miR-3065-3p
- hsa-miR-301a-3p
- hsa-miR-130a-3p
- hsa-miR-1185-2-3p
- hsa-miR-1298-3p
- hsa-miR-129-1-3p
- hsa-let-7b-3p
- hsa-miR-6741-3p
- hsa-miR-4772-3p
- hsa-miR-3200-5p
- hsa-miR-1297
- hsa-miR-615-3p
- hsa-miR-4311
- hsa-miR-1304-3p
- hsa-miR-199a-5p
- hsa-miR-27a-3p
- hsa-miR-616-5p
- hsa-miR-193b-3p
- hsa-miR-6852-5p
- hsa-miR-6890-3p
- hsa-miR-8485
- hsa-miR-15b-5p
- hsa-miR-7162-3p
- hsa-miR-1277-5p
- hsa-miR-96-5p
- hsa-miR-23a-3p
- hsa-miR-155-5p
- hsa-miR-32-5p
- hsa-miR-409-3p
- hsa-miR-4295
- hsa-miR-4646-5p
- hsa-miR-29b-3p
- hsa-miR-29a-3p
- hsa-miR-5692c
- hsa-miR-93-5p
- hsa-miR-29a-5p
- hsa-miR-3198
- hsa-miR-1228-3p
- hsa-miR-335-5p
- hsa-miR-425-5p
- hsa-miR-33a-3p
- hsa-miR-3662
- hsa-miR-577
- hsa-miR-99b-3p
- hsa-miR-4668-5p
- hsa-miR-6074
- hsa-miR-4726-3p
- hsa-miR-127-5p
- hsa-miR-8064
- hsa-miR-4789-5p
- hsa-miR-122-5p
- hsa-miR-6083
- hsa-let-7f-1-3p
- hsa-miR-6787-3p
- hsa-miR-409-5p
- hsa-miR-5692b
- hsa-miR-204-3p
- hsa-miR-5692a
- hsa-miR-26a-1-3p
- hsa-miR-5011-5p
- hsa-miR-3666
- hsa-miR-1253
- hsa-miR-138-5p
- hsa-miR-190a-3p
- hsa-miR-374a-5p
- hsa-miR-513c-3p
- hsa-miR-4638-5p
- hsa-miR-369-3p
- hsa-miR-342-3p
- hsa-miR-9-5p
- hsa-miR-223-5p
- hsa-miR-6867-5p
- hsa-miR-1910-5p
- hsa-miR-15a-5p
- hsa-miR-514b-5p
- hsa-miR-183-5p
- hsa-miR-365a-3p
- hsa-miR-383-3p
- hsa-miR-182-5p
- hsa-miR-136-3p
- hsa-miR-1343-3p
- hsa-miR-513a-3p
- hsa-miR-5699-5p
- hsa-miR-4536-5p
- hsa-miR-5196-3p
- hsa-miR-942-5p
- hsa-miR-1246
- hsa-miR-377-3p
- hsa-miR-4465
- hsa-miR-1276
- hsa-miR-501-5p
- hsa-miR-16-5p
- hsa-miR-632
- hsa-miR-106b-5p
- hsa-miR-224-5p
- hsa-miR-6716-5p
- hsa-miR-769-5p
- hsa-miR-365b-3p
- hsa-miR-195-5p
- hsa-miR-19a-3p
- hsa-miR-574-5p
- hsa-miR-218-5p
- hsa-miR-4284
- hsa-miR-203a-3p

microRNA set: glycogen metabolic process (GO:0005977)
